Organism: Homo sapiens
Source: Harmonizome dataset PFOCR Pathway Figure Associations 2023
Set type: pathway

Genes (17):
- IRAK4 (interleukin 1 receptor associated kinase 4)
- TLR5 (toll like receptor 5)
- MYD88 (MYD88 innate immune signal transduction adaptor)
- TLR6 (toll like receptor 6)
- IRAK1 (interleukin 1 receptor associated kinase 1)
- TLR9 (toll like receptor 9)
- TLR3 (toll like receptor 3)
- TLR2 (toll like receptor 2)
- IRF3 (interferon regulatory factor 3)
- TLR4 (toll like receptor 4)
- TBK1 (TANK binding kinase 1)
- TLR7 (toll like receptor 7)
- MAL (mal, T cell differentiation protein (MAL blood group))
- TLR1 (toll like receptor 1)
- IRF5 (interferon regulatory factor 5)
- TNF (tumor necrosis factor)
- TLR8 (toll like receptor 8)

Gene set: PMC2637783__F1
Toll-like receptor (TLR) signaling (Pathway Figure Optical Character Recognition, )
Study: PMC2637783
Link: https://pfocr.wikipathways.org/figures/PMC2637783__F1.html
